renal carcinoma
Homo sapiens, DISEASES (Jensen lab), knowledge channel; confidence from 1 to 5

A kidney cancer that derives from the lining of the proximal convoluted tubule (the very small tubes in the kidney that filter the blood and remove waste products).

Identifier: DOID:4451
Synonyms: carcinoma of kidney; kidney carcinoma
Parent terms: is a kidney cancer; is a carcinoma
Child terms with annotated genes: renal cell carcinoma (2)

Genes annotated directly (2):
- SAA1 (serum amyloid A1): confidence 4, AmyCo
- SAA2 (serum amyloid A2): confidence 4, AmyCo
